# L-arabinose metabolic process

Organism: Canis lupus familiaris
Source: Gene Ontology annotations
Aspect: biological process
Evidence codes: IEA electronic annotation

The chemical reactions and pathways involving L-arabinose, the D-enantiomer of arabino-pentose. L-arabinose occurs free, e.g. in the heartwood of many conifers, and in the combined state, in both furanose and pyranose forms, as a constituent of various plant hemicelluloses, bacterial polysaccharides etc.

Genes annotated directly (2):
- OTOG (otogelin): involved in, IEA
- OTOGL (otogelin like): involved in, IEA

Identifier: GO:0046373
Synonyms: L-arabinose metabolism
Parent terms: is a arabinose metabolic process
